# Ovarian_Donninger04_19genes

Organism: Homo sapiens
Source: GeneSigDB
Tissue: Ovarian
Study organism: Human
Platform: affy_U133Plus2
Source paper: PMID 15361855, Table31

Table 3. Genes up- or downregulated by 1.5-fold (P0.001) identified using PathwayAssist software to be involved in signaling pathways contributing to papillary serous ovarian tumorigenesis a Identified as upregulated in clinical ovarian cancer specimens at the transcript level. b Identified as upregulated in clinical ovarian cancer specimens at the protein level. c Identified and/or analysed in ovarian cancer cell line(s)

Genes (16):
CCND1 CD47 DAB2 DIRAS3 EDN1 F2R GATA6 GRK5 MFAP5 MMP14 NEDD9 PTK2 RECK SNX1 VAV3 YES1
